Organism: Homo sapiens
Source: miEAA, GO Annotations indirect mature

microRNAs (51):
hsa-miR-375-3p, hsa-miR-423-3p, hsa-miR-6778-3p, hsa-miR-6791-3p, hsa-miR-5089-5p, hsa-miR-892b, hsa-miR-8063, hsa-miR-6783-3p, hsa-miR-4524a-3p, hsa-miR-106b-3p, hsa-miR-4324, hsa-miR-1976, hsa-miR-4722-3p, hsa-miR-23b-5p, hsa-miR-5007-5p, hsa-miR-193a-3p, hsa-miR-660-3p, hsa-miR-124-3p, hsa-miR-1343-3p, hsa-miR-939-3p, hsa-miR-619-5p, hsa-miR-4797-5p, hsa-miR-16-5p, hsa-miR-6807-5p, hsa-miR-6872-5p,
hsa-miR-4698, hsa-miR-129-5p, hsa-miR-8055, hsa-miR-544b, hsa-miR-6747-3p, hsa-miR-3672, hsa-miR-205-3p, hsa-miR-6852-5p, hsa-miR-23a-5p, hsa-miR-6836-3p, hsa-miR-6814-3p, hsa-miR-6864-3p, hsa-miR-92a-3p, hsa-miR-6789-3p, hsa-miR-6506-5p, hsa-miR-193b-3p, hsa-miR-34a-3p, hsa-miR-498-5p, hsa-miR-6742-3p, hsa-miR-1200, hsa-miR-6869-5p, hsa-miR-6727-3p, hsa-miR-6760-3p, hsa-miR-607, hsa-miR-6829-3p,
hsa-miR-4279

microRNA set: 3-dehydrosphinganine reductase activity (GO:0047560)
